Organism: Pseudomonas aeruginosa PAO1
Source: Gene Ontology annotations
Aspect: molecular function
Evidence codes: IBA biological aspect of ancestor

Genes annotated directly (1):
- PA0709 (hypothetical protein): enables, IBA

GO term: (4S)-4-hydroxy-5-phosphonooxypentane-2,3-dione isomerase activity
Catalysis of the reaction: (2S)-2-hydroxy-3,4-dioxopentyl phosphate = 3-hydroxy-2,4-dioxopentyl phosphate.
Identifier: GO:0002952
Parent terms: is a intramolecular oxidoreductase activity, interconverting aldoses and ketoses
